Organism: Homo sapiens
Source: Enrichr library Rummagene transcription factors
Set type: gene sets mined from supplementary tables of open-access papers
Resource: https://rummagene.com/

Genes (31):
- ACTG1 (actin gamma 1)
- ACTN1 (actinin alpha 1)
- GADD45G (growth arrest and DNA damage inducible gamma)
- MYH9 (myosin heavy chain 9)
- ACTB (actin beta)
- PIK3CB (phosphatidylinositol-4,5-bisphosphate 3-kinase catalytic subunit beta)
- VIM (vimentin)
- CFL1 (cofilin 1)
- GASK1B (golgi associated kinase 1B)
- BOK (BCL2 family apoptosis regulator BOK)
- ERC2 (ELKS/RAB6-interacting/CAST family member 2)
- EGR3 (early growth response 3)
- FLNA (filamin A)
- TAGLN (transgelin)
- NPPB (natriuretic peptide B)
- PDLIM7 (PDZ and LIM domain 7)
- EPHA1 (EPH receptor A1)
- LMNA (lamin A/C)
- FHL3 (four and a half LIM domains 3)
- FLNB (filamin B)
- ACTA2 (actin alpha 2, smooth muscle)
- MYADM (myeloid associated differentiation marker)
- FEZ1 (fasciculation and elongation protein zeta 1)
- FGD3 (FYVE, RhoGEF and PH domain containing 3)
- MSN (moesin)
- DUSP5 (dual specificity phosphatase 5)
- CAPN2 (calpain 2)
- TMSB4X (thymosin beta 4 X-linked)
- PKP2 (plakophilin 2)
- GLIPR2 (GLI pathogenesis related 2)
- KLHDC8A (kelch domain containing 8A)

Set: PMC5795783-supp Gad.304501.117 Supplemental Tables S1-S7.xlsx-Table S6-Genes Overexpressed In myCAF Compared To Quiescent PSC And iCAF Ohlund Et Al 2017 That Are MRTF-SRF-only Targets SRF
Study: PMC5795783
